# WDR36

Organism: Homo sapiens
Source: miEAA, miRTarBase mature

microRNAs (2):
hsa-miR-193b-3p hsa-miR-361-5p
